Organism: Saccharomyces cerevisiae
Source: YeastEnrichr library GO Biological Process 2018
Set type: genes annotated to a Gene Ontology biological process

Genes (56):
SAS10, UTP10, RAI1, NOP19, ROK1, TOM1, FCF1, RPL17A, PNO1, UTP18, RPS21B, RPS0B, NOP9, UTP23, RPS21A, MPP10, RCL1, BMS1, BRX1, ESF2, RRP5, DBP3, LOC1, NOP14, NOP58,
UTP13, UTP6, RPL37B, TSR1, UTP7, BUD23, ENP1, UTP11, RPL17B, RAT1, LCP5, KRR1, DIP2, RPS27B, RRS1, UTP14, FCF2, PWP2, KRI1, RPS0A, LAS1, BUD21, RPS18A, DBP8, MRD1,
RPS18B, RPL37A, EMG1, NOC4, UTP20, GRC3

Set: endonucleolytic cleavage of tricistronic rRNA transcript (SSU-rRNA, 5.8S rRNA, LSU-rRNA) (GO:0000479)
